# negative regulation of intracellular cholesterol transport (GO:0032384)

Organism: Homo sapiens
Source: miEAA, GO Annotations indirect mature

microRNAs (15):
hsa-miR-4429, hsa-miR-4644, hsa-miR-485-5p, hsa-miR-6089, hsa-miR-4722-5p, hsa-miR-320d, hsa-miR-320c, hsa-miR-4768-3p, hsa-miR-19b-3p, hsa-miR-320a-3p, hsa-miR-6721-5p, hsa-miR-320e, hsa-miR-7112-5p, hsa-miR-320b, hsa-miR-218-1-3p
